Organism: Rattus norvegicus
Source: Reactome, Enrichment Map gene sets
Note: members projected from human orthologs

Genes (113):
- Adrm1 (ADRM1 26S proteasome ubiquitin receptor)
- Psmd7 (proteasome 26S subunit, non-ATPase 7)
- Psmc3 (proteasome 26S subunit, ATPase 3)
- Hhat (hedgehog acyltransferase)
- Mks1 (MKS transition zone complex subunit 1)
- Prkar1a (protein kinase cAMP-dependent type I regulatory subunit alpha)
- Notum (NOTUM, palmitoleoyl-protein carboxylesterase)
- P4hb (prolyl 4-hydroxylase subunit beta)
- Psmc5 (proteasome 26S subunit, ATPase 5)
- Psma1 (proteasome 20S subunit alpha 1)
- Derl2 (derlin 2)
- Cul1 (cullin 1)
- Psmb6l1 (proteasome 20S subunit beta 6 like 1)
- Psmd8 (proteasome 26S subunit, non-ATPase 8)
- Rbx1 (ring-box 1)
- Csnk1a1 (casein kinase 1, alpha 1)
- Gli1 (GLI family zinc finger 1)
- Evc (EvC ciliary complex subunit 1)
- Gpr161 (G protein-coupled receptor 161)
- Adcy1 (adenylate cyclase 1)
- Grk2 (G protein-coupled receptor kinase 2)
- Psmb1 (proteasome 20S subunit beta 1)
- Psma4 (proteasome 20S subunit alpha 4)
- Rpgrip1l (Rpgrip1-like)
- Disp2 (dispatched RND transporter family member 2)
- Tulp3 (TUB like protein 3)
- Psma2 (proteasome 20S subunit alpha 2)
- Psmb7 (proteasome 20S subunit beta 7)
- Adcy8 (adenylate cyclase 8)
- Prkar2b (protein kinase cAMP-dependent type II regulatory subunit beta)
- Psmb2 (proteasome 20S subunit beta 2)
- Shh (sonic hedgehog signaling molecule)
- Adcy4 (adenylate cyclase 4)
- Intu (inturned planar cell polarity protein)
- Kif7 (kinesin family member 7)
- Adcy5 (adenylate cyclase 5)
- Hhip (Hedgehog-interacting protein)
- Psmd14 (proteasome 26S subunit, non-ATPase 14)
- Wdr19 (WD repeat domain 19)
- Skp1 (S-phase kinase-associated protein 1)
- Adcy9 (adenylate cyclase 9)
- Ift140 (intraflagellar transport 140)
- Psmd2 (proteasome 26S subunit ubiquitin receptor, non-ATPase 2)
- Cdc73 (cell division cycle 73)
- Kif3a (kinesin family member 3a)
- Psmd6 (proteasome 26S subunit, non-ATPase 6)
- Psmd13 (proteasome 26S subunit, non-ATPase 13)
- Prkar1b (protein kinase cAMP-dependent type I regulatory subunit beta)
- Os9 (OS9, endoplasmic reticulum lectin)
- Ptch1 (patched 1)
- Sufu (SUFU negative regulator of hedgehog signaling)
- Adcy7 (adenylate cyclase 7)
- Wdr35 (WD repeat domain 35)
- Ulk3 (unc-51 like kinase 3)
- Gpc5 (glypican 5)
- Ift88 (intraflagellar transport 88)
- Gli2 (GLI family zinc finger 2)
- Psma7 (proteasome 20S subunit alpha 7)
- Prkar2a (protein kinase cAMP-dependent type II regulatory subunit alpha)
- Psmc4 (proteasome 26S subunit, ATPase 4)
- Fuz (fuzzy planar cell polarity protein)
- Ift52 (intraflagellar transport 52)
- Psmb6 (proteasome 20S subunit beta 6)
- Cdon (cell adhesion associated, oncogene regulated)
- Itch (itchy E3 ubiquitin protein ligase)
- Spop (speckle type BTB/POZ protein)
- Psmc1 (proteasome 26S subunit, ATPase 1)
- Gli3 (GLI family zinc finger 3)
- Psmd1 (proteasome 26S subunit, non-ATPase 1)
- Ihh (Indian hedgehog signaling molecule)
- Smo (smoothened, frizzled class receptor)
- Psmb5 (proteasome 20S subunit beta 5)
- Rps27a (ribosomal protein S27a)
- Prkaca (protein kinase cAMP-activated catalytic subunit alpha)
- Cul3 (cullin 3)
- Adcy2 (adenylate cyclase 2)
- Scube2 (signal peptide, CUB domain and EGF like domain containing 2)
- Psmd12 (proteasome 26S subunit, non-ATPase 12)
- Spopl (speckle type BTB/POZ protein like)
- Syvn1 (synoviolin 1)
- Psmd11 (proteasome 26S subunit, non-ATPase 11)
- Gsk3b (glycogen synthase kinase 3 beta)
- Numb (NUMB, endocytic adaptor protein)
- Dhh (desert hedgehog signaling molecule)
- Erlec1 (endoplasmic reticulum lectin 1)
- Psmd3 (proteasome 26S subunit, non-ATPase 3)
- Ift57 (intraflagellar transport 57)
- Ift172 (intraflagellar transport 172)
- Ofd1 (Ofd1 centriole and centriolar satellite protein)
- Evc2 (EvC ciliary complex subunit 2)
- Sel1l (SEL1L adaptor subunit of SYVN1 ubiquitin ligase)
- Dzip1 (DAZ interacting zinc finger protein 1)
- Ubc (ubiquitin C)
- Psmc2 (proteasome 26S subunit, ATPase 2)
- Adcy3 (adenylate cyclase 3)
- Ubb (ubiquitin B)
- Dync2h1 (dynein cytoplasmic 2 heavy chain 1)
- Psmb4 (proteasome 20S subunit beta 4)
- Vcp (valosin-containing protein)
- Smurf1 (SMAD specific E3 ubiquitin protein ligase 1)
- Psmb3 (proteasome 20S subunit beta 3)
- Ttc21b (tetratricopeptide repeat domain 21B)
- Psmc6 (proteasome 26S subunit, ATPase 6)
- Psma5 (proteasome 20S subunit alpha 5)
- Ubbl1 (ubiquitin B like 1)
- Adcy6 (adenylate cyclase 6)
- Prkacb (protein kinase cAMP-activated catalytic subunit beta)
- Smurf2 (SMAD specific E3 ubiquitin protein ligase 2)
- Psma3 (proteasome 20S subunit alpha 3)
- Psma6 (proteasome 20S subunit alpha 6)
- Adcy10 (adenylate cyclase 10)
- Ift122 (intraflagellar transport 122)
- Btrc (beta-transducin repeat containing E3 ubiquitin protein ligase)

Pathway: Signaling by Hedgehog
Identifier: 10185613
